Organism: Homo sapiens
Source: Harmonizome dataset TISSUES Text-mining Tissue Protein Expression Evidence Scores
Set type: tissue
Association: protein-tissue associations from automated text-mining of biomedical literature
Measurement: association by text-mining

Genes (60):
UNCX PAX9 PAX1 MESP2 TWSG1 LFNG IDH1 SCARA5 FLNB IDH2 KTN1 ACRBP HOXD4 FAM120A DLL1 DLL3 HLX HOXB8 PRCP WRNIP1 MIR214 MESP1 HOXA4 HES6 MSX2
DLK1 MYF5 NOTCH1 CLEC3B TGFBR2 HOXB4 SHH RARB SCN4A EPHB3 MNX1 EPHA4 ACAN MYOD1 MSX1 CNOT2 FRY DSPP IHH BCS1L PAX3 TGFB1 FGF8 MCM8 SP7
COL1A1 MECOM PON1 KLF10 HGF PDGFRA SPARC BGLAP NOG BMP7

Set: neural arch
One of the cartilaginous structures surrounding the embryonic spinal cord, formed by the dorsal growth of the dorsolateral arcualia; it is the primordium of the vertebral arch. (BRENDA Tissue and Enzyme Source Ontology, BTO_0001763)
